Organism: Mus musculus (genes given as human orthologs)
Source: Harmonizome dataset Allen Brain Atlas Adult Mouse Brain Tissue Gene Expression Profiles
Set type: tissue
Association: gene-tissue associations by differential expression of gene across tissues
Measurement: gene expression by in situ hybridization

High expression (676):
DOC2A, ATP6V0C, RORC, ATP5MC1, HIGD1C, SMYD3, IPO5, SYNGR1, FAM234B, CDK2AP2, TIMM13, ADGRF1, EMC2, TRIM32, LACTB2, SCAMP5, ECHDC2, VPS4B, CTTNBP2NL, SPOCK1, DNMT3L, ADCY2, SLC43A3, GFRA2, ATL1,
MAPK8IP3, DHX16, WDR47, TRUB2, NOL4, DXO, CEP162, DMXL2, CREG2, TPPP, AHDC1, CNRIP1, EPHB6, TEX30, TCTN2, RIMBP2, RAD23B, KIFBP, SSNA1, HPSE2, DDX6, PRDM15, TPD52, DECR2, TMEM74,
SLCO1A2, LDLRAD4, FGF17, POLR1H, COG3, GLT8D2, DHX9, CLEC4A, ZNF365, WNT7A, VAMP5, HSPBP1, STXBP5, CFAP77, WIPI2, ABI1, HPRT1, NLGN1, SLC35F5, CFP, FBRSL1, AIPL1, PTER, HSPH1, LINGO1,
SH3BGRL3, NEUROG2, STX7, COPZ1, DYNLL1, PJA1, KAT7, HPGD, NEU1, AGL, NOXRED1, ADGRL1, PTP4A3, SEPTIN9, MAP3K10, ZMYND15, BBS1, SERINC4, CDK13, VMP1, BARD1, SPRED1, SHISA5, IGSF8, KIF21B,
ADAM10, UBR3, USP37, CST6, HSP90AB1, MTMR6, TM4SF5, CRKL, PIP5K1A, OR51I2, SUSD5, VPS33A, RGMB, CCK, SIRT7, KIAA1549L, LRP4, ATP6V0E2, CSNK1G1, SLC30A10, IFRD1, CHRNA9, UBE2B, IPO7, CFAP299,
MEA1, ARHGAP1, WDR48, KALRN, HDAC9, TMED9, HKDC1, OTUD4, PTPRH, PDGFC, PCDH10, GML, DDX50, FRY, TNNC1, SUSD4, RTL6, RANBP9, KIF4A, CAPN5, KLHDC1, FIGLA, PPP3R2, ARL14, TUBAL3,
CHSY3, CASC3, POLR1D, TBK1, FARP1, PMM1, KCNG2, SAMD12, TUBGCP2, PGK1, SMNDC1, CEP89, RBM45, UXT, RPE, HDDC2, RTN4RL2, INTS15, EVC, FMN2, CAP2, ADAM15, NBEAL2, GNL1, PALMD,
GPR19, NUP210L, SLC16A8, MYSM1, DIS3L2, LTK, MTARC2, PTEN, IL11RA, LRRC19, LRRC30, SMAP1, CARNMT1, UBE2D3, CSTF2T, SYF2, MARCHF9, WDR17, DPYS, ZFP36L2, PM20D2, ALPK3, DCST1, BLVRB, SLC3A2,
TMEM63C, ITSN2, RAPH1, DTX4, CHD1, MYH10, B3GALT1, CCDC125, C1orf52, RAB20, GATC, NAPEPLD, ALDH1A3, SLC2A8, LBR, SAG, RAPGEF5, RHOT2, NIPA2, ST6GAL2, GNL2, NAPA, POP7, MAP4K1, KRT75,
CCDC185, HCFC2, BAK1, RAB26, R3HDML, GK5, TES, SORCS1, CHN1, KLHL20, MEGF9, FRMPD4, FER1L5, RIPOR1, CDKN2A, OR4Q3, SPATA25, OSTM1, EVI5, DUSP7, SMPX, OTOP2, SORT1, SPRED3, LZTR1,
LDHA, AHCTF1, ITPA, TDRD6, KCNG3, CDYL2, GPR141, AGO1, MMD, SLC22A2, RALGAPB, BMP3, IMP4, SLC12A1, FCHO1, ACO1, OXLD1, SCN2A, CGGBP1, IRAK1BP1, SHC2, PRKACB, BTBD10, BOD1, ADGRF4,
SNX7, WDR83, VPS45, FBXL2, KIAA0040, SHOC1, MAGI2, TMEM50A, DKKL1, IKZF3, TMEM240, IL1RN, ELP5, MED13L, FAM124A, OR52I2, KCNH7, DDIT3, WBP11, MTMR12, SNX10, SPRED2, DOK3, MBIP, IRF2BPL,
P3H2, SEC61A2, GALNT7, MGA, LDB2, ZNF292, STK40, PLPP7, NOS3, MIER1, LYPD8, SMARCA4, KCNT2, CDC50A, VAPA, ENO1, NDST3, CLK4, SEC11A, WNT7B, ASAP2, SPATA31G1, HACE1, SUB1, EIF2S2,
SH3GLB2, CDH11, SPG7, NIPSNAP1, DAZ2, SIRPB1, FAM131B, STK32C, OGFOD2, RNF186, SFT2D1, PALM3, PMEPA1, FXYD7, RIC8A, AGBL4, OR10W1, GPATCH2L, PHRF1, MTERF2, FBXW7, CCDC66, KBTBD12, SERPINA12, FFAR3,
SCHIP1, RILPL2, PSMB6, VHL, DNAJC13, DENND1A, CSMD1, FAR1, SCP2D1, POLR2D, ELP1, RB1CC1, EEF1A1, ADRA1D, RNF20, DDX3Y, AP4E1, LARP6, MAPK1, SCGB3A1, CSNK1A1, KCNH3, ADNP, UTP25, FREM2,
DYRK2, GSPT2, ATP6V1E1, BRME1, BPIFA2, HEATR5B, HIVEP1, GRM3, KCNB2, MRPS18C, AQP8, PDGFB, PCDHA13, UMODL1, PIGH, EID1, PPM1K, GNB1, CLP1, IFT54, MAP2K2, PEX11G, CXCL17, CHD1L, YEATS4,
PDPK1, VIPR1, EFCAB6, WDR26, TRIM23, CHRNA1, CLCN2, EPOR, ATP9A, DTNA, TBC1D24, DYTN, TSPAN5, DUOX1, SPACA4, RASAL1, MBTPS2, DHX57, MED22, FBXL7, SLC25A44, CSGALNACT1, PCLO, C18orf32, DNM1,
FOSB, AGBL3, MZF1, HTATIP2, TOM1L1, CLEC18B, CD72, FRRS1L, AP3M2, RAD18, TPRG1, CRYL1, UQCR11, CENPO, GOLM2, CCDC154, RPS19BP1, FGFBP1, MLF2, UBE2K, ING2, TFR2, BRPF3, PSMB4, AKT3,
GANAB, TNN, MPHOSPH10, CIPC, IQCE, TMEM64, ZMYM6, ATP6V0D1, USP14, C7orf25, METTL9, ELP4, ST3GAL5, GRK6, PPP1R35, PHF24, NEIL2, YPEL1, PKN1, RPL7L1, NSD3, AMBP, NUDT16, PAK1IP1, GRB2,
MTRFR, CCNJ, TFAM, DNM2, BRD10, PUM1, GPR26, TBR1, KLHL22, KCTD13, NECAP2, GIT1, IL1A, ZNF839, JMJD1C, XKR4, GLB1L3, MAN1C1, GUF1, NFXL1, H2AC15, PODN, AP5B1, CMTM2, SETDB1,
CHCHD2, CYB5R4, DAPP1, SOX6, CCBE1, RIMS4, AFG2A, JAK2, TLK1, SHISA4, NDUFAF8, COX7A1, ARHGAP32, SEC61B, NEURL1B, C5AR2, PCDHA6, PMPCA, OTUB2, CTDP1, DKK3, CYB5A, CRABP1, SYT16, LANCL2,
FGFR1OP2, CNTN4, POLR2K, SNCA, MTHFS, TECPR2, CORT, RNF114, UHMK1, AUNIP, UBE4A, CTU1, PRPF18, SLC66A1, STK33, HIVEP3, ZSCAN21, FMO2, ZFP2, OR51T1, AFDN, KCNH6, KHDRBS1, TSHR, HERC6,
PRR14, IER5L, PTGS2, PPP1R11, KCNJ3, CSPG5, NABP1, REG1A, RBPMS, YIPF1, MARS2, PRSS12, ABR, KIAA1217, LOXL4, PSME4, FUBP3, OSGEPL1, MYL4, ACVR1C, CIAO2A, STRN, IDS, UBE2D1, CDH10,
TGM6, AZIN1, USP22, NAGK, GIPC1, ARNT2, NSG2, FHL2, ENTPD8, THAP7, BTAF1, DMAC1, FAM171B, SLC39A10, NUBPL, CDK11A, TM9SF3, PIK3C2G, SULF2, SLC26A4, NEB, PKD2L2, PTDSS1, SERPINF2, SH3YL1,
MRPL16, EGR2, HINT3, UQCC6, MTMR1, GNG12, BRINP2, PTPN1, TTC38, UBE2E3, ARHGAP42, CALHM6, HEY1, NAA25, PPP3R1, ALDH3A1, NLGN3, FAM32A, CRISP1, MMP7, DNTTIP2, MPZL3, SLC25A14, CHMP7, FAM216A,
SLC7A7, KCNB1, OGA, GTPBP2, RPS6KA3, STXBP2, INTU, CLPSL2, SERTAD1, SYT17, NTRK3, OR4D6, MLLT11, MBD3L1, PCDHGC5, SNAI3, NUDT18, GEMIN6, SATB2, NCAN, CSN2, SIDT1, PRKCE, GTF2H3, GBP2,
LIPG, UBTD2, HDGFL2, TEKT3, ZDHHC7, DPP3, LSR, PER3, NWD2, USP34, UNC13B, NPLOC4, ZNF14, KLHL34, STMN1, ST13, HAS2, SEC61A1, GNAI1, SMAD9, POU2F2, RHOU, NRTN, SMURF2, CCNYL1,
ANKRD33B

Low expression (684):
P2RY1 CFAP43 OSMR LAMA1 HMGCS2 G6PC2 ZDHHC12 LRRC1 MRPS24 WNT10B VDR CCDC169-SOHLH2 CHDH FGF1 PLA2G7 SNED1 GPR84 CALML4 GCKR SDR9C7 PRR15 PARP16 CDKN2D PCDH9 GFI1
UCN3 ATP5PF CCDC127 CMTM7 CYP2S1 AGA PRR5L CFD PLTP POMC FOXR2 TSPAN9 NAAA GCNT3 USP54 G3BP1 LTB4R TMEM38B PDC TTLL3 PKP1 COX6B2 KIZ NUDT21 JADE1
WNT1 ADAMTS14 INTS9 BIRC7 DBI INPP4B BPIFB2 RGS3 SLC35G1 AKR1C4 NAGA NUP37 EIF4G2 BPIFC CEP57L1 KLRD1 KCTD19 TSSK2 DOK7 TTC12 PRLR RNF185 ABHD3 MMP28 SLC17A6
ZNF423 B4GALT4 WDR86 RAB27A DPY19L4 RTEL1 MEX3A IRAG1 IL2RG ACSL6 SPICE1 PHKB TYW1 COX10 ADAMTS4 CENPQ TMEM204 CD93 IGF2BP1 VWA1 TMEM253 FAM178B TANC1 GLB1L2 ABHD14B
LRRC32 C5 MICU2 SLCO4A1 POU2AF2 SLC25A33 UNC119 ABRACL FKBP14 BLMH TMIGD1 FNBP1 ITIH2 NDST4 MTMR10 PHACTR2 SCARA5 ENGASE GLUL POU2AF1 SARNP H2BC10 B3GNT4 MAP2 RPS24
RHOG ADAMTSL4 SPATC1 FN1 SLC25A24 GJC3 LATS2 SHROOM4 BTD PRMT7 CYP26B1 CRYGB LCP1 PAPOLA APP DTX3L OLIG2 P2RY13 RGS10 TCAIM FANCE SLC6A9 GALM CFAP57 SEMA6A
KCTD5 TDRD9 ST8SIA6 SLC35E4 FAM111A ATP1B2 SLC4A4 ANK1 MAP3K6 MSN SLAIN1 FOXP3 NCR1 RETN CROT FBXO5 OVCH2 ADM TTC34 PACSIN2 NECTIN4 KCNA10 SIGMAR1 EML6 ANKRD29
SLC5A6 CACHD1 UBE2R2 PLA2G10 PTGDS KIF16B DNAI7 RNASE4 ADGRF2P RAB30 SFPQ COMMD5 LIM2 UBLCP1 CLIC6 HMG20B SEMA3B RPUSD4 ITGB4 FASTKD4 IGSF10 VWA2 PTTG1IP GINS4 NR4A2
SIAH3 C6orf136 RGS1 CSRP3 MRPL39 DNALI1 DDX60 FBLN1 TMEM125 PPOX ZNF667 SLC28A2 SOX10 MAD2L1 ELOVL5 PCTP RWDD4 SLC9A1 CARHSP1 INPP5F OR51A7 EPHA1 TNS1 IFNG NDUFB7
ARMH4 TSFM KRT25 BANF2 MAP4K4 ZNHIT6 SLC19A1 CTRB2 ORC3 DOCK10 POLA1 CCDC187 FGFR3 NKAIN1 CSRP1 IQUB DPYSL4 SLC31A2 CDH23 TTR AIMP2 ZFP92 ME2 TMEM126B SDSL
TMT1B LEMD2 A2M GPR157 ACTA1 NRSN2 DLX3 COQ6 SLC25A12 PLP1 ERCC6L MRGPRF NIPSNAP3A RBMS3 TMPRSS6 TMEM219 VWA5B1 PUM3 CREM REC8 SOFU1 RHBDF2 ADD2 RANBP10 TPP1
ZDHHC20 GPLD1 TATDN2 AFP CCDC137 DPF3 BCAM USH1C LMBR1L SNIP1 WDR72 RERE ACSBG1 SMIM1 CIAO1 GAS6 ACOT12 TBX15 PTGIS DACH2 ITPRIPL1 MAP2K6 C11orf65 LAMB2 SELENOP
RCBTB2 CDH22 OLIG1 MCAT STIM1 FRMD4B PROKR2 SMG9 WRN UBE2L6 CHRM2 FRRS1 MTRR YIPF6 CLDN11 EXOSC3 TBX21 PIWIL4 MTUS1 RELB GLTP TNNI1 TIMM8B MTSS2 FAM199X
FNTA FSHB CA14 GFI1B MRPS35 PLA2G12A MAGED1 ARHGAP22 SLC45A3 ANXA9 NDUFV3 PTAFR AAMDC IL33 GABRG1 MUC20 KIF5B ID4 TMEM217 BCL2L12 LRRC49 STARD9 TAL2 RYK IGF2BP3
ADSS1 HOXD10 VSX2 NACC2 GTPBP3 KAZALD1 PNPLA7 RANGAP1 TMEM205 KYNU PLCD4 TRAPPC2L MNS1 RASSF4 LOC100652824 TST FOXD2 PLK1 ALDH1A1 AIFM2 KCNA7 DDI2 RAD9B LOC101928761 OR4D5
MYO1D SLC4A2 DNAJC15 CCDC8 TRPC4AP ALDOC TTYH2 IL6ST BMP15 PCDHGC3 GAS1 ABCB4 WBP2NL ZBTB20 GPR37L1 ADAMTS1 NR1H3 KIFC1 FAM149B1 TRPT1 TRAF3IP3 CPSF3 CAD MCF2 VEGFA
MME CARD9 PARD6A MMP19 PDK3 EDN1 GPX7 NDUFV2 DEPP1 KRT39 AP5Z1 CD274 TACR3 PALLD OR10C1 SUN2 TMCO4 HPS6 KREMEN2 GREB1 FGFR2 BORA LY75 HOGA1 MEPCE
LONRF3 HOXA9 SEMA6D SLC2A4 GLRA4 PADI6 CEACAM1 FRMPD1 GATM PPCS DCAF10 OSBPL6 DCUN1D1 DHRS3 PTGR2 TMEM207 QKI UBQLNL ASPA IFTAP CLDN23 SERINC5 ANGPT2 NXT2 STEAP4
MBP GOSR1 IL21 HES6 ATP4A JHY PDLIM2 PHLDB1 FIZ1 STARD10 STAT5B GNB2 AVPI1 KANK4 EDN3 SLC4A8 MRPL58 TKFC GPS2 CA2 NKIRAS2 BAZ2B TMC6 PLEKHG2 NXPH4
SLC35G2 ALG14 FBXO44 ESYT3 GMPS TNNI3K SLC43A1 CRYAB DNAJC3 MOG TMEM150B KIF13B RBP3 GAS2 REEP3 DENND5A CHD4 KLC2 SLC2A5 LAMP1 PALM2AKAP2 CTSK ALDH1L1 AGPAT2 IGF2BP2
TMEM11 KANK2 KAT2B ADCY8 QDPR TUBB4A PRR32 LIG1 BAMBI ACSL3 MEP1B IRF9 GGT1 WFDC9 PCDHB16 SGO1 ATP1A4 ESRP2 DPF2 OR4C3 CUL7 CLIC4 CARNS1 RASSF1 RABL2A
ARHGAP6 SPINK5 PHLDA1 SNRNP25 CCT2 C3 SLFNL1 ATP11C ZCWPW2 RPS6KB2 NGDN PKD2 TM7SF2 PEG3 MYRF CENPF CAT GRIN2D CYP27A1 IRGM FBN1 PDE6D KCNJ10 SHKBP1 ITGA3
LCK TSPAN2 RBL1 PLEKHG3 CD82 HEPACAM NINJ1 ATXN2 TBC1D2B BFAR IFT52 GPHN XRCC6 DRAM2 PACS2 CD74 HGSNAT CLEC6A EVPL ZNG1A TIMM9 GAB1 LOC100130301 GLIS3 ING4
ARMC7 DAP FAM174A AMDHD1 RAF1 PHOX2B CDC42EP1 DUOXA1 SLC9A7 HOOK3 COL9A1 CENPN EPB41L3 CCDC22 AXL UNC5B PHF10 FES HCN2 PRSS42P DNLZ PGLYRP1 TRIM24 ALDH5A1 ALKBH5
OR56A3 LRSAM1 TKTL2 HIF1A MSANTD1 CYP1A2 ARSK BBS10 SLC34A2 DDX5 NOL11 SFXN4 ARHGAP24 PLA2G5 RRP12 STMN4 PSMD10 CNTFR ST6GALNAC4 RCAN3 POLR3GL TEKT1 FAM89A ADGRE5 CXCR6
VLDLR PIK3C2B KANSL3 CATSPER1 ALKBH2 NAPRT MAB21L2 HTRA2 ADIPOR2 CEP57 CD81 CDH26 DMAP1 TAF4B MAPK8IP2 ARRDC3 FGD3 SPARC GNAS C2CD3 GPRC5B METAP1D FAF1 OAS1 CSRNP1
IVD CAPS2 DHRS7C VEGFD ESR2 DNAJC16 WDR41 TEKT4 EPRS1 LGALS4 TRAF3IP2 PFKFB1 OCA2 CYSRT1 CRISP2 RXRB ADI1 IFRD2 TRIB3 CCR7 DHCR7 NRF1 SHH RPAP2 LIMK1
ADGRE1 RTN2 WNT2B TGFBR1 PTPRCAP EIF2AK4 DUSP26 SMIM12 KAZN

Gene set: Prelimbic area
